Set: hereditary mucosal leukokeratosis(DOID:0050448)
Species: Caenorhabditis elegans
Database: WormEnrichr library Human Diseases from WormBase 2018
Set type: genes linked to a human disease

Genes (10):
ifa-1, ifa-3, ifa-4, ifb-1, ifb-2, ifc-1, ifc-2, ifd-1, ifd-2, mua-6
